infantile hypophosphatasia
Danio rerio, Alliance of Genome Resources disease annotations

A hypophosphatasia that has material basis in homozygous or compound heterozygosity mutation in the gene encoding tissue-nonspecific alkaline phosphatase (ALPL) on chromosome 1p36.

Identifier: DOID:0110914
Synonyms: HOPS; HPPI; phosphoethanolaminuria
Parent terms: is a hypophosphatasia
Evidence codes: IEA electronic annotation

Associated genes (4):
- alpi.1 (alkaline phosphatase, intestinal, tandem duplicate 1): implicated via orthology, IEA based on PHO8 (Sce)
- alpl (alkaline phosphatase, biomineralization associated): implicated via orthology, IEA based on ALPL (Hsa), Alpl (Mmu)
- alp3 (alkaline phosphatase 3): implicated via orthology, IEA based on PHO8 (Sce)
- alpi.2 (alkaline phosphatase, intestinal, tandem duplicate 2): implicated via orthology, IEA based on PHO8 (Sce)
